# Autism susceptibility to

Organism: Homo sapiens
Source: miEAA, MNDR precursor

microRNAs (28):
hsa-mir-21, hsa-mir-484, hsa-mir-212, hsa-mir-550a-1, hsa-mir-598, hsa-mir-146b, hsa-mir-652, hsa-mir-27a, hsa-mir-7-1, hsa-mir-128-1, hsa-mir-431, hsa-mir-181d, hsa-mir-106b, hsa-mir-132, hsa-mir-15b, hsa-mir-15a, hsa-mir-129-1, hsa-mir-23a, hsa-mir-148b, hsa-mir-539, hsa-mir-106a, hsa-mir-432, hsa-mir-93, hsa-mir-320a, hsa-mir-95,
hsa-mir-381, hsa-mir-193b, hsa-mir-140
